Transcription factor: ZNF432 (zinc finger protein 432)
Species: Homo sapiens
Database: ChEA3 tissue library, skin
Content: genes co-expressed with the factor in samples of this tissue

Co-expressed genes (300):
ZNF841, ZNF383, ZNF440, RGPD5, SERPINA10, ZNF674, FRRS1L, RRN3P1, ZNF382, CNKSR3, USP8, C5AR2, ZNF250, CEP76, WHAMMP2, NIBAN3, ZRANB3, FCAR, DNAJB14, IYD, PAN3, OR51E2, ATP6V0D2, PKD1L2, MORN3,
EVI5, SPIB, ZNF713, RO60, F2RL3, OLA1P3, FAM153CP, TERB1, ZNF557, ZNF844, ZMYM6, SPRED1, AMN1, NPFFR1, NWD1, ZNF442, TRPM6, SLC11A1, TOR1AIP2, SEPTIN14, TLR10, AC110926.4, WHAMMP3, TMEM213, SLC60A2,
CA5A, ZNF169, CTD-2554C21.2, SLC35A3, KCNG4, SREK1, ZNF556, TMPRSS11BNL, HAMP, TAS2R4, PTGES3L, AKR7L, MRPS17P1, AC016712.1, RP11-809N15.3, PDE6A, SCN1A, ZNF793, VENTXP4, AC156455.2, EYS, LILRA2, AP4S1, GALR1, AP006285.1,
AP006285.2, SLC28A2, RP11-648O15.1, CTRC, MYT1L, CYP17A1, RNF125, ACBD7, SCN3B, BMS1P2, TPTE2P2, DMAC2L, SIGLEC8, ETNK1, ONECUT3, RP11-169L17.3, ZNF554, ATP1A4, MDM4, CLNK, PLEKHD1, KCNK3, GOLT1B, LGSN, NPAP1,
ZNF506, RP11-646I6.3, CTCFL, AC005176.2, ZNF791, KBTBD12, RP11-153M7.3, KLB, N4BP2L2, SCIMP, RP11-229P13.2, MEFV, TLR7, ZNF789, STRN3, GTF2IRD2, LCN15, RP11-583F2.1, TCF23, FER, AMER2, SAG, RP11-307A17.2, ANKRD62, KIR3DX1,
TMEM67, CYP1A2, ADGRD2, POC1B, SSTR2, PYHIN1, CFAP97D1, NMNAT1, ZBTB8B, ARHGAP42P4, RP11-644F5.10, TMEM68, SLC25A34, PTBP2, HCAR1, SVOP, SDCCAG8, PRPF39, NUGGC, RPS6P20, NOS2P3, MTFMT, ASB18, RP5-1068B5.1, ZNF891,
ZIM3, YWHAQP5, SGTB, DGKB, ABHD1, SH2D6, WDR31, OFD1, ZNF124, BCL2L15, SLC26A8, DNASE1L3, LHFPL5, SPATA6L, CYP3A43, MRLN, RP11-707G14.8, NLRP12, FAM227A, CTD-2521M24.4, FDPSP1, RP11-124D2.7, DYNC2LI1, SV2C, RP11-484L7.2,
C17orf75, AQP6, USHBP1, RP11-44D5.1, PPP2R5C, IGSF6, SLIRP-OT1, ZNF559, POU5F1B, PTCHD1, P2RX5-TAX1BP3, AC010904.1, RSBN1L, TMEM266, GPR82, ZNF385C, GABRG3, RP11-286N22.8, PDP1, SCAND2P, CTB-134H23.3, ANKRD36C, ZNF665, SMIM31, ZNF790,
A1BG, RP11-58E21.1, YAF2, TSLIG3C, EML6, TMEM236, RP11-390M11.1, SCN11A, MEIS1, AGO3, LCLAT1, RP11-586D19.1, TMEM41B, DRC8, HAVCR2, BEAN1, IZUMO1, RP11-455G16.1, PPP5D1P, ZFP14, PDE4C, ZNF660, CEACAM22P, RP11-339B9.1, TRIM73,
ZNF233, IZUMO2, KANSL1, PRR27, RP11-1016B18.1, LAIR1, RP11-566K19.12, MCF2L2, TMEM105, PDCD6IPP2, SANBR, TVP23C, SCAI, GCSAML, GPATCH2L, CSNK1A1, ZNF486, SPACA6, AMD1P4, THUMPD1, SLC52A1, AC105339.1, ZNG1A, ADRA1A, CD300LG,
ADAM29, ZNF430, ZNF431, RP3-449O17.1, SLC2A5, TTC16, ATP6V0A2, OPRM1, RPS6KA5, CREBRF, KIF3A, TMEM192, CRPPA, RP11-52B19.10, ART3, ATG14, CIMIP5, TMC2, LY9, MTND4P30, AK9, ACSM2B, BEND2, ZNF774, RP1-217P22.2,
SLC14A2, SIDT1, AC063976.7, COL28A1, ZCCHC8, XKR9, GLIPR1L2, PTGR3, AKAP5, RP11-74M13.4, ZNF619, KRT8P33, C2orf81, KLRK1, HAPSTR1, CTD-2542C24.2, CPN2, AC005281.1, ARL11, PEX2, PIGB, RP5-1000K24.2, ZNF568, RP11-1348G14.1, IL12RB1
